MPO Gene-Phenotype Associations
Organism: Mus musculus (genes given as human orthologs)
Source: Harmonizome
observed phenotypes of transgenic mice collected from mouse phenotyping studies

dissociated hepatocytes: HGF, IKBKB, JUN, PKD1, RB1CC1
  disorganization of cohesive hepatocyte structure (Mammalian Phenotype Ontology, MP_0000608)
clinodactyly: HOXA13, HOXD12, NPR3, NSDHL, TULP3
  An angulation of a digit at an interphalangeal joint in the plane of the palm (finger) or sole (toe). (Human Phenotype Ontology, HP_0030084)
bowed humerus: CPAP, FGFR3, HSPG2, IL6ST, PHOSPHO1, SMPD3
  A bending or abnormal curvature of the humerus. (Human Phenotype Ontology, HP_0003865)
pinhead sperm: IDO1, PPP1CC
  a sperm head that is unusually oblong in shape and much smaller than normal; typically, pinhead sperm result when the centrioles from which the sperm tails develop are not correctly aligned opposite the developing acrosome so that sperm heads are lost and absorbed during epididymal transit (Mammalian Phenotype Ontology, MP_0009236)
sutural cataracts: COL4A1, CRYBB2
  a lens opacity which follows the shape of anterior or posterior Y suture of the fetal lens and is not progressive; often more severe in males and is congenital, but usually does not affect vision (Mammalian Phenotype Ontology, MP_0010261)
seminal vesiculitis: HTR3A
hyperoxaluria: AGXT, GRHPR
  Increased excretion of oxalates in the urine. (Human Phenotype Ontology, HP_0003159)
slow aging: CCDC7
  later than normal occurrence of the normal signs of aging (Mammalian Phenotype Ontology, MP_0011614)
aganglionic megacolon: AEBP2, EDN3, EDNRB, IHH, RET, SOX10
  A megacolon that is characterized by a blockage of the large intestine due to improper muscle movement in the bowel. (Human Disease Ontology, DOID_10487)
hairless tail: EDA, EDAR, HOXC13
  the tail is devoid of hair (Mammalian Phenotype Ontology, MP_0010233)
leukostasis: PPARG
enlarged cecum: GUCY1B1, KIT, NR1H4, VIPR1
  increased size of the large sac at the ileum and large intestine junction (Mammalian Phenotype Ontology, MP_0009476)
hydropic allantois: DAD1, VCAM1
  excessive accumulation of fluid within the allantoic sac (Mammalian Phenotype Ontology, MP_0012299)
anhedonia: CNR1, MAGED1, PPARGC1A
  Inability to experience pleasure activities usually found enjoyable. (Human Phenotype Ontology, HP_0012154)
tongue ankylosis: FGF10, FGFR2, LGR5, TBX22
delayed gastrulation: DHX9, EXOC4, HNF4A, USP9X
  late onset of the development and invagination of the embryonic germ layers (Mammalian Phenotype Ontology, MP_0012105)
asymmetric snout: FREM1, GTF2IRD1, KDM4B, LTBP1, ZC3HC1
  presence of a snout that lacks mirrored identity on either side of the median plane (Mammalian Phenotype Ontology, MP_0008862)
nephrosclerosis: SLC19A3
absent maxilla: CTNNBIP1, DKK1, EYA1, MKS1, OTX2, TFAP2A
  missing the upper bony framework of the mouth where the superior teeth are held (Mammalian Phenotype Ontology, MP_0004539)
peliosis: DRD2
  presence of multiple cyst-like blood-filled lakes or cavities that lack endothelial linings within parenchymatous organs, typically found in the liver, spleen, bone marrow and lymph nodes; also described in other organs such as lungs, kidneys, parathyroids and pancreas (Mammalian Phenotype Ontology, MP_0013332)
otosclerosis: S1PR2, TNFRSF11B
  Formation of spongy bone in the labyrinth capsule which can progress toward the STAPES (stapedial fixation) or anteriorly toward the COCHLEA leading to conductive, sensorineural, or mixed HEARING LOSS. Several genes are associated with familial otosclerosis with varied clinical signs. (Experimental Factor Ontology, EFO_0004213)
distended cecum: GUCY1B1, KIT, SLC5A1, SLC9A3, TLX2
  an expansion in the volume of the large sac at the ileum and large intestine junction, as by stretching or distention (Mammalian Phenotype Ontology, MP_0009480)
pharynx stenosis: TBX1
  abnormal narrowing or constriction of the passage between the mouth and the posterior nares and the larynx and esophagus (Mammalian Phenotype Ontology, MP_0013174)
dermal-epidermal separation: COL7A1, ITGB4, LAMB3, LAMC2, PLEC, TP63
  the appearance of gaps or clefts in the normally continuous junctional interface between the dermis and epidermis (Mammalian Phenotype Ontology, MP_0011160)
hypoventilation: NDN, PBX3, PHOX2B, SLC5A3
  A reduction in the amount of air transported into the pulmonary alveoli by breathing, leading to hypercapnia (increase in the partial pressure of carbon dioxide). (Human Phenotype Ontology, HP_0002791)
uterus adenomyosis: CYP11B2, DRD2, FSHR, KRAS
neurogenic bladder: AGA, HTR3A, PSAP
meningomyelocele: ITPK1, PTPN9, TMEM67
striated fur: EDA, TYR
  hair or fur characterized by transverse, usually parallel, markings due to an anomaly in hair color, texture, or growth (Mammalian Phenotype Ontology, MP_0009659)
hypovolemia: AIP, NPR3, NR3C2, TGFB1
  An decrease in the amount of intravascular fluid, particularly in the volume of the circulating blood. (Human Phenotype Ontology, HP_0011106)
